retromer complex binding
Gallus gallus, Gene Ontology annotations

Binding to a retromer complex.

Identifier: GO:1905394
Parent terms: is a protein-containing complex binding
Aspect: molecular function
Evidence codes: IBA biological aspect of ancestor; IEA electronic annotation

Genes annotated directly (3):
- RCSD1 (RCSD domain containing 1): enables, IBA
- WASHC2C (WASH complex subunit 2C): enables, IBA
- M6PR (mannose-6-phosphate receptor, cation dependent): enables, IBA; IEA

Genes annotated directly: enables, IEA (4):
TBC1D5, SORT1, RAB7A, IGF2R
